Organism: Homo sapiens
Source: Harmonizome
Chemical ligand-receptor interactions curated by experts

## BIM 23454
Genes: SSTR1, SSTR2, SSTR3, SSTR4, SSTR5

## europium-labelled INSL5
Genes: RXFP4

## trimethylamine
A tertiary amine that is ammonia in which each hydrogen atom is substituted by an methyl group. (Chemical Entities of Biological Interest Ontology, CHEBI_18139)
Genes: TAAR5

## ACTH-(1-24)
Genes: MC2R

## MZ-5-156
Genes: GHRHR

## entacapone
Genes: COMT

## concanavalin A
Genes: GRIK1, GRIK2

## BIM 23066
Genes: SSTR2, SSTR3

## BIM 23268
Genes: SSTR5

## ICI 192605
Genes: TBXA2R

## cyproterone acetate
A chlorinated steroid that has formula C24H29ClO4. (Chemical Entities of Biological Interest Ontology, CHEBI_50743)
Genes: AR

## telmisartan
Genes: AGTR1

## eticlopride
Genes: DRD2, DRD3, DRD4

## ceritinib
A member of the class of aminopyrimidines that is 2,6-diamino-5-chloropyrimidine in which the amino groups at positions 2 and 6 are respectively carrying 2-methoxy-4-(piperidin-4-yl)-5-methylphenyl and 2-(isopropylsulfonylamino)phenyl substituents. Used for the treatment of ALK-positive metastatic non-small cell lung cancer. (Chemical Entities of Biological Interest Ontology, CHEBI_78432)
Genes: ALK

## PAC1
Genes: CASP3

## CGP 62349
Genes: GABBR1

## simvastatin
A fatty acid ester comprising a dihydroxyheptanoic acid unit condensed into a lactone; a partially reduced naphthalene structure; and a 2,2-dimethylbutyric acyl substituent at C17. It is used as a cholesterol-lowering and anti-cardiovascular disease drug. (Chemical Entities of Biological Interest Ontology, CHEBI_9150)
Genes: HMGCR

## SK1-I
Genes: SPHK1

## triptorelin
Genes: GNRHR

## clobetasol propionate
The 17-O-propionate ester of clobetasol. A potent corticosteroid, it is used to treat various skin disorders, including exzema and psoriasis. (Chemical Entities of Biological Interest Ontology, CHEBI_31414)
Genes: NR3C1

## fMet-Leu-Phe-Ile-Ile-Lys-FITC
Genes: FPR1

## meso-DAP
Genes: NOD1

## atorvastatin
A dihydroxy monocarboxylic acid that is a member of the drug class known as statins, used primarily for lowering blood cholesterol and for preventing cardiovascular diseases. (Chemical Entities of Biological Interest Ontology, CHEBI_39548)
Genes: HMGCR

## WAY-213613
Genes: SLC1A2

## scopolamine
A tropane alkaloid that is the (S)-tropic acid ester of 6beta,7beta-epoxy-1alphaH,5alphaH-tropan-3alpha-ol. (Chemical Entities of Biological Interest Ontology, CHEBI_16794)
Genes: CHRM1, CHRM2, CHRM3, CHRM4

## PSB-11
Genes: ADORA1, ADORA2A, ADORA2B, ADORA3

## ST-1535
Genes: ADORA1, ADORA2A, ADORA2B, ADORA3

## compound 15 [PMID:18178086]
Genes: LPAR2

## dilazep
Genes: SLC29A1

## E-6801
Genes: HTR6


Collection: Guide to Pharmacology Chemical Ligands of Receptors
